RNA 3'-end processing (GO:0031123)
Drosophila melanogaster, FlyEnrichr library GO Biological Process GeneRIF Predicted zscore

Set type: genes predicted for the term from their co-expression with genes already linked to it

Genes (27):
- sti (sticky)
- AlaRS (Alanyl-tRNA synthetase)
- pav (pavarotti)
- BubR1 (Bub1-related kinase)
- Eb1 (Eb1)
- feo (fascetto)
- mst (misato)
- IntS14 (Integrator 14)
- Nup154 (Nucleoporin 154kD)
- ncd (non-claret disjunctional)
- PCNA (Proliferating cell nuclear antigen)
- emb (embargoed)
- nesd (nessun dorma)
- Sym (Symplekin)
- SMC1 (Structural maintenance of chromosomes 1)
- Spc105R (Spc105-related)
- TER94 (Transitional endoplasmic reticulum 94)
- Klp61F (Kinesin-like protein at 61F)
- scra (scraps)
- Vang (Van Gogh)
- Ge-1 (Ge-1)
- pcm (pacman)
- ball (ballchen)
- Nup214 (Nucleoporin 214kD)
- cmet (CENP-meta)
- Dis3 (Dis3)
- Iswi (Imitation SWI)
